Organism: Caenorhabditis elegans
Source: Alliance of Genome Resources curated wild-type expression

Genes expressed here (1):
- hlh-8 (Twist-related protein): (L3 larva Ce, in situ reporter) PMID:22901814

Further genes annotated to more specific terms (1):
unc-53

Structure: um1
Set one type of uterine muscle.
Identifier: WBbt:0006915
Parent terms: is a uterine muscle
Child terms with annotated genes: M.vrpaappa (1); M.vrpaaaap (1); M.vlpaappa (1); M.vlpaaaap (1)
